# CHRONIC LYMPHOCYTIC LEUKEMIA CELL

Organism: Homo sapiens
Source: Enrichr library TISSUES Curated 2025
Set type: genes or proteins expressed in a tissue or cell type
Resource: https://tissues.jensenlab.org/Search

Genes (2326):
CHTF18 NOC2L NUP153 EIF4EBP1 TBC1D10C UTP20 PARD6A DIP2B CDC27 NSD2 GYS1 LENG1 EXOSC9 DVL2 RETREG3 CLASRP IRF2BP2 STRIP1 EIF2S2 SLC1A4 LZTS1 ICAM3 BRCA1 RFX7 ROBO3
ADAM10 NARS1 BICD2 MED13L KLC1 R3HDM1 KLC4 NACA2 ARHGAP12 CARD11 PAG1 DBN1 WEE1 ETV6 MCC FNIP2 DHX30 WWOX VPS13C VPS26B PRAG1 UBN1 GCH1 USP6NL RERE
COIL ANKRD16 DCP2 RANBP2 HEBP2 TLN1 ZNRF2 CCDC88B PWP1 GPKOW CDC5L YJU2 CDK7 FAM234B KMT2A ARHGAP4 RNF34 NUP133 IRAK4 APBB1IP UTP3 F5 EIF2A CCT8 TRAF5
CACYBP KHSRP TOP2B LCP2 NFIA C1QBP CLN3 ZNF609 TMEM26 BLTP3A PTPN23 RPL31 MYO18B ZNF830 TBC1D15 BZW2 ZNF148 H4C15 UHRF1 ZCCHC24 ASXL2 PDPK1 MYCBP2 SMC6 TMEM230
CKAP2 BARD1 SMC1A SALL2 TPR RGCC FAM171A2 HAUS6 TOMM20 SEC16A MAPKAPK5 EML4 NOL8 MEX3B EGR2 NCAPG RAB8B CDR2 RNASE3 METTL2B SLC19A1 DOCK4 PRRC2A ZC3HAV1 DSPP
TFRC RIC8A IRF2BPL EFHD2 CCDC137 CLDN15 YLPM1 PDZD7 HIVEP1 NUSAP1 KANK1 STK11IP IFI16 CBL G3BP2 KANSL1 HUWE1 LDB2 NBEAL2 ARHGEF11 SMG6 MAP3K7 WAS MCM3AP EIF3D
FGD3 MAT2B TBC1D2B KSR1 CCDC9 DOCK11 PTPN6 CSRP1 JPT1 STRN3 CBX8 ZNF593 PFN1 GOLGB1 PFAS CHD1 FLNA SPAG9 PAK4 MAGI1 EXOC4 PCF11 ARHGEF6 FBXO28 CCDC88A
CD28 FBRSL1 TOB1 IFT140 BAG4 RAP1GAP2 TRPT1 DLG1 GRK6 AMMECR1L PTK7 PMEPA1 CHAF1A EEF1B2 SUPT6H MINK1 PIK3C2A DOCK7 SMARCE1 LRRFIP2 MYEF2 SYNE1 IGF2R PSRC1 UBA5
ADGRE5 AKIRIN2 CENPV RIC1 PHF21A JMJD1C SH3KBP1 WDHD1 EMB RPS2 PHF14 ZNF652 PRPF31 FOS MATK PELO GBP1 CTR9 ERI1 PPFIA3 FBF1 NOP2 LUC7L3 INTS1 SVIL
RNF14 PPFIBP2 ABRAXAS2 ITSN1 DCAF1 DEPDC1B TSFM PKM ARHGEF12 SPAG5 ILRUN EIF5 NFATC4 RNF4 RNF139 PNKP BTN3A2 DGCR8 ZNF777 AIDA LIMA1 DCTN2 HSPA8 ZMYM2 KIF23
TBC1D22A ABLIM1 STX7 FAM120A IPO5 NBAS PTPRA TTK POLA2 AHNAK ARHGAP19 MED24 NEDD1 ANAPC1 MAP4K2 PI4K2A STRN4 RING1 EVL SF3B1 AMBRA1 TMPO GNPDA1 TRIO FLII
MYO18A SMC5 MYBBP1A RPLP2 PCBP1 XRCC1 PHF6 CGN TANC2 HSPA4 ZNF496 KHDC4 SSBP3 GORASP2 CAMK4 DYNC1I1 CTTN LARP4 SNRK DDX46 ZFYVE16 PHLDB2 CAPN7 NUP98 SYNRG
YEATS2 PSMD14 GCFC2 UCKL1 CENPT TOM1 SURF2 AKAP9 SYTL1 FRMPD4 TAOK1 TMEM179B CLINT1 CDK6 PPP1R18 ITPKB XRCC6 PARD3 ADAR SYNJ1 AKNA FIP1L1 GRB10 CDK17 BCL2L11
ZBTB44 OTUD4 PKN1 PACC1 KISS1 GAPDH DNPH1 TAMALIN LIPE SASH3 CTNNA1 UPF1 ARMC10 BCL9 MYDGF VIRMA LNPEP TRIM28 UBXN7 KCNAB2 MAP2K2 MLLT6 RABEP1 SFR1 LDHA
CDK1 DDI2 ACOD1 GRAP2 AKT2 ADD1 FARP2 OBI1 CSNK1E SIRT3 GOLGA4 TNIK AATF APEH PPFIA1 CDCA5 ABCC4 DDX56 TKT RBMS2 KDM5C SEPTIN9 AKT1S1 OSBPL8 SMCR8
SLC6A4 AP1AR PRNP SNX1 STK39 MTFR1L STAG2 PSMC1 MAP3K3 ARHGEF26 EIF3B HSPA14 FNIP1 RBM10 CPSF6 SIPA1L2 ATP2A3 LUC7L DNTTIP2 GTF2I RRP8 TBC1D5 PRRC2C CSNK1G2 GTSE1
GRB2 CCAR2 WDR20 L3MBTL3 NUP205 DOK1 TMX1 PALM2AKAP2 CADM1 TFIP11 KBTBD2 USP42 HERC2 CNNM3 LSM14A TCF20 CHD8 RPL14 RANBP3 VANGL1 LRRC58 MACF1 KDM2B RBM6 FAM114A2
PDIA6 CASC3 ZHX3 ZBTB5 SAP30 PDIA3 ZC3H13 DCAF6 XRCC5 NACC1 WBP11 PON3 PRG2 NFRKB RNF20 MIS18BP1 CDCA2 ACAA1 FRA10AC1 PRKCA CENPF RPS7 MBD4 LIN37 CSNK1D
PARG DHX16 ARHGEF2 ARL6IP4 PLXNB2 RPS6KA5 EMD RC3H2 PGK2 KCNH8 SYK SLC29A1 RPS17 FAT1 ARPP21 EDC4 PMP22 CDK5RAP2 SGPL1 GAS7 CNOT12 TUBA1C SLC1A5 CPSF4 CRAMP1
HELZ PAPOLG SNIP1 PSMA2 RIOX1 CD226 ANKS1A TPMT ALCAM PSMF1 SEPTIN5 MORC2 WNK2 RER1 PHF3 TICRR PHKA2 LMTK2 CEBPZ HDGF YWHAH PIEZO1 SSBP1 SETX SCD
ATP13A3 TJAP1 YTHDC2 ATP2A2 CHEK1 RBM33 NAP1L1 RAD23B BOK BST2 ZFR GCN1 CD83 NAB2 ADA EDC3 REPS1 HIRIP3 RIPK1 YY1 GTF2F1 PRRC2B DNAJC21 SENP7 TPPP
KDM3B PGRMC1 RSPO4 CCDC14 ADNP KDM6A ANTXR1 RAVER1 TWF1 PRPF6 YWHAB PER1 DHCR7 LATS1 CCDC120 TRAFD1 USP9X RNF130 PML PTPRF RAB3GAP1 MELK TNIP1 PDE4A NUFIP2
SLC38A2 FOXO3 SRPK2 ITSN2 GCSAM ELF2 E2F1 PINX1 MATR3 WTAP MAP3K2 H1-5 SLAIN1 POM121C HIPK1 SOS1 DKC1 EEF2K BCLAF1 RBL1 SND1 CTU2 YAP1 PCBP2 PAPOLA
SEC24B HNRNPU SIK3 NEDD4L CD247 MDC1 SF3B2 ARHGAP5 BRSK2 TAF1D ARHGDIB HIVEP2 CTPS1 FAM133B PCYT1A PGAM4 LRIG1 UBE3A MACROH2A1 VPS13B MVB12A PIAS1 VSIR SMC4 ADARB1
CIZ1 ARHGAP15 ICE1 BUD13 MAP4K4 FBXO38 ARHGAP32 TRMT112 POLR1A PHF20 BZW1 CLASP2 SLC12A7 CRKL SMARCA4 CDCA3 NDUFV3 HNRNPA1 RIC8B NEDD4 ZFAND2B CCNL1 SETD2 ARID1A RAD9A
ECE1 STMN1 KRI1 PTPRU SEPTIN2 NPM1 RAB11FIP5 LEMD3 OTUD5 CAP1 MYNN PRKAR1B RYBP ZMYM5 POC5 TMEM184B NFKB1 CRTC3 PTPRC ARAP1 RPS3 RETREG2 DDB2 HNRNPK SPICE1
RRP9 CDK2 SAP30L TOPBP1 NUP93 FUBP3 KIRREL1 MAPK6 SCRIB REV3L FAM234A KAT5 TPI1 CLCN7 SSH2 FYB1 EP300 STAT5B EPB41L5 CDKN2AIP GPSM1 EPRS1 TLE2 STK26 SORT1
TXNL4A RBM25 HNRNPD GPHN SUZ12 PLCG2 PHC2 BRD9 ZNF639 KHDRBS1 LAMA5 HSPD1 FANCE DLST LARP7 NFATC2IP COPS7B NIFK BCAR3 KLF16 IL1RAP IGSF8 ARID1B TDRD3 SLAIN2
SAFB2 MAPK3 ZAP70 DBNL HOMEZ SRSF2 WAC LCOR HLTF SLC3A2 SH3BP1 AKAP8 CANX HDAC2 MTSS2 YBX3 ACBD3 NEO1 SMN2 NKAP DOT1L ESPL1 FUNDC1 SMG1 ANKHD1
PANK2 PTPRS RNF208 NOP58 ENTHD1 RRN3 SULT4A1 ICAM2 SIRT1 SAMD1 CD44 NOP14 THEMIS WDR44 TAF3 CCT3 MAVS NOB1 GATAD2B PTPN11 HEATR6 SNRNP70 TIMELESS GPATCH8 SYMPK
TPD52L2 DDX24 TDRD7 TMEM9 RUBCN VPS72 DTL TENT2 SSBP2 MTMR14 NKTR GTF3C4 GIGYF2 KIF21A CIRSR MRGBP DNAJC9 CIRBP ANXA6 EIF3A DDX51 TFG MCM3 NCOR1 SEC31A
TTC7B TSC2 BCL2L2-PABPN1 STK17B PRR12 CAMSAP1 FXR2 MMACHC NEK4 TUBB6 WDR7 CASP8AP2 MAP9 ROCK2 ZNF600 ATF4 MRPS16 TMIGD2 PBRM1 EIF3G RESF1 GLE1 HSF1 IQGAP2 PHF23
JADE1 RPS8 DNAAF2 TIAM1 PANK4 RNF8 TTF1 ZBTB8A ATP5F1B ZC3H18 SMARCAD1 SF3A3 TXN2 GORASP1 DDX41 IMPA1 MKI67 LAS1L ZNF598 BATF3 PIK3R1 BMP2K EIF2B5 SPRY2 SRSF11
RBM14-RBM4 GOLGA8B MTA1 PARN JAKMIP1 HNRNPDL AP3B2 MTUS1 PRKCD THUMPD1 PPP1R35 SUGP1 NUP50 C2CD5 CKAP5 DOCK10 ATP11C CREBBP NLK SAP30BP SIN3A MICAL3 GIGYF1 XRN1 ZFAND5
SIMC1 PHRF1 MON1A ZNF521 TENT4B ARHGAP35 FUS HELB CLASP1 DENND1B UBL7 CHAF1B PWWP2A FERMT3 ABL1 RNASE12 ZNF407 TBC1D4 EML3 NRBP1 TBC1D12 IKZF2 ATP7A TOM1L1 BCOR
SLX4 PPP1R12A KIF2C PLEKHA7 ENGASE WDR75 BRD3 MARK3 CAMK2D TJP3 USP47 USP32 CALM1 RBM23 INPP4A COL6A2 PDLIM1 APBA1 USP14 ZNF446 ETV3 TNFRSF8 NUDCD3 KDM1A BTN2A1
WASHC2C INTS10 USP5 TAF4 TAL1 BCL11B SRRM1 ASF1A DCTN1 AHCTF1 ETS1 SNAPC5 DSG2 NELFE HNRNPH1 PLEKHA1 KRT1 ITGA5 DTNBP1 PSMC4 AAGAB MFSD6 ARMC1 TWF2 CCDC88C
PDS5A EPS15L1 CAAP1 PSEN1 GTPBP1 TEC PPME1 PPIG SON ATP5F1A CD38 ATXN2L KNL1 GNL1 SUV39H1 CTDSPL2 RBM15 NMD3 TJP2 RAB1A HSD17B4 SKI RAPGEF1 WAPL YWHAQ
PNN CDT1 BRIP1 KMT2D BORCS5 NUP107 SHCBP1 IKBKB PHF10 SKA3 UBXN2B DCP1A TBC1D10B STXBP3 AAK1 SUGP2 NCK2 SERBP1 RNF213 ANKRD27 NCOA2 ATP1B1 TSC22D1 PPIP5K2 FOXJ2
CCDC25 SNX15 DNAJC1 SESN1 WDR55 CCND3 PDLIM2 PPP6R2 ATP5IF1 RPP30 SNX2 PA2G4 AP2A1 EIF4G2 TMEM192 ZNF462 SRRT NIBAN2 UBFD1 USP13 BSG PPM1A POU3F2 NCKAP5L SSBP4
ITGAL DPF2 GAS2L1 HOMER2 HECA CDS2 MLKL RBM34 E4F1 ABRAXAS1 PPM1G UGGT2 TP53I11 CDC25B SNX29 SFPQ SMN1 TARDBP TNPO3 BCR TLE1 RBM15B DUS3L MAFK PPP1R13L
TAGLN2 RFX1 CDC23 TCOF1 ZNF180 KAT6A TASOR ST6GAL1 H1-10 EIF2AK2 ATG4B TTLL12 PTPRB KPNA3 ZNF362 PRKCQ TOB2 MIOS TBC1D1 GFPT1 CD207 ARFGEF1 RASAL3 RAD50 NUP160
RALY IGF2BP3 CD109 ADAMTS18 MAP3K10 PATL1 NT5E PPP1R9B PTGES2 SPTBN1 WASHC2A MAPK14 ANKLE2 KTI12 FZR1 USP21 ERBIN AGTPBP1 PJA1 UBE2E2 TMEM87B BAZ2A MADD WRAP53 DNAJA2
ALS2 CHD3 VCP ARPC3 GMIP ADGRL1 IGF2BP2 FAM8A1 HSP90AA1 SIPA1L1 RAP1GAP HDLBP PFKP ZC3HC1 SASS6 PRPF40A FKBP5 NCAPD2 ZNF536 CCDC28B PKP4 KIF13B FNBP4 BLM POLA1
ARHGEF16 LNPK HPS4 CCDC61 TMEM245 YWHAG RRP1B CLK3 SLC12A6 ZNF7 JAK3 HNRNPH2 ZCCHC8 PRIMPOL PPP6R3 SLC39A14 AUTS2 NASP NFIX MYH10 CRIP2 RNF169 SEPSECS KCNH2 UVRAG
NRDC LY9 TERF2IP TAF7 ITK MDM2 SCAF11 STAU2 CCNL2 CBLL1 SRC PLEKHA5 MPZL1 GTPBP4 MRTFB RBM12 COX6C TRERF1 SETD1A PRKAR1A CEP170B CD5 METAP1 NDRG2 DHX34
AFDN NIPBL CCDC97 CEP76 BCL7B SLAMF6 COPA HCLS1 PRPF38A STAT1 TUBGCP3 NCAPD3 NHSL3 KMT2B ITGAV HMGCS1 EIF4H SLC26A6 FOXK1 FNBP1 N4BP2 PABPN1 TBC1D22B MYH9 IBTK
NSUN2 VRK3 USO1 EIF6 COPB2 SUB1 LRCH3 PRKD2 DDX55 UVSSA GRSF1 XRN2 RTN4 N4BP1 LAX1 FLNB GPSM3 RASGRP4 SPTAN1 KANSL3 TSC1 PHF2 GRAMD1A CD7 RREB1
PSMD2 TXLNG RIOK1 ENPP1 CD47 CEP131 NCOA5 YIF1B CLDND1 POLR1G RANBP1 ZNF318 VPS50 UBAP2 VIPAS39 NAGK ELMO1 MICALL1 RPP38 SP3 CBFA2T3 SCAP CFAP44 PAX2 NDRG1
STIM1 NUCKS1 AKAP13 LAIR1 RPRD2 MEN1 SH3BP5L ICE2 MAPK1 RNF214 CNTN6 AFF1 RPS6KC1 MCM7 MANF ZFYVE19 LSAMP AMPD2 DHX36 DHDDS BORA PIKFYVE ATAD2 SNX5 RANBP10
ADD3 CAMSAP2 OSBP DMXL2 ELAVL1 EIF3F SHKBP1 MPHOSPH9 BCL7C ANLN ARFGEF2 CSTF2 DOCK5 SPNS1 RBM39 DENND4A EI24 SAC3D1 UBL4A HIRA ARHGEF7 CLSPN HMGN1 RICTOR GLCCI1
KIF2A NPTN ARHGAP39 MDH2 AKAP1 IRS1 BCAS3 CDCA7L MSN XPO6 MARCKSL1 PRKAR2B EIF4G1 TRIM24 SETD5 USP15 TAB1 CEP170 ZKSCAN1 RIOK2 PLXNA1 BLOC1S3 CBX5 PTPRCAP DPH2
SBF1 EIF2B4 CHMP7 CENPC SP100 FRYL DYRK1A QSER1 MAPT DNAJC17 PPP1R14B POLR2A ARTN ARAF MAML1 KIF22 ABL2 SELL CPSF7 ROCK1 EIPR1 ARID4B FBXW9 DMAP1 MLLT3
NSMCE2 GIT2 TMOD3 UTRN PRP4K MTCL1 TESPA1 ATP5ME WIPF1 IKZF1 SHANK3 ELK4 NCOA7 PRKCI DNM1L MFAP1 NEK7 FUBP1 SEMA4D TARP LMO7 CLUH EOMES WDR59 GINS2
SMNDC1 SBNO1 GSDME SLC23A1 DYNC1LI1 PDCD4 CHCHD3 TXLNA CD82 CEP72 NISCH WDR1 PPP6R1 SAAL1 OSTF1 ACACA CUL4B EIF4G3 ZHX1 EEF1D CHRNA1 MBD1 CLNS1A HNRNPH3 FAM13A
KIF1B H3-3B PROC MAST3 MPHOSPH6 DDX20 BRD8 ARFGAP2 NIN SCML2 PNISR KCTD12 PPP2R5E ZC3H4 LARP1 ACLY LRRC47 KLF12 NOAZFP POLR3E TMED1 SSX2IP TRAPPC12 PRR11 SLC25A46
TCP1 CIAPIN1 HPS5 ZNF687 RBBP4 MED14 VASP ANAPC5 USP11 UBXN1 ELF4 ZBTB20 ZC3H8 IFT38 RPS6KB1 RBM27 STRN CCNT2 MTBP MICAL1 DTD1 KPNA2 GGA2 HECTD4 UBR5
BOD1L1 ATG3 EZH2 INF2 TROAP PTGES3 PRKAR2A UBE4B RB1 CYB561D2 TM9SF3 CDC40 RSBN1L TRMT61A DOCK2 GSK3B ALKBH5 PXDN INCENP YRDC STT3B LASP1 OSBPL3 ATXN7L3 HCFC1
CTIF HMBOX1 UNG TMEM87A EGR1 DAXX PUS7 SIPA1L3 CTNNB1 VAV3 WDR33 RAPGEF2 HNRNPA2B1 LRIG3 OXSR1 EIF4B CEP162 NSRP1 NOLC1 NECTIN1 PCM1 SMG7 PPM1D NCAPH2 SMARCD2
FCHO1 USP8 ALYREF GATAD2A KDM2A EHBP1 FAM76B HLA-E CBFA2T2 CDK12 MDP1 PGM3 BIN1 SETMAR FXR1 EPS15 ZNF260 ODF2 ZC3H15 ASPM AGFG1 CCNE2 DIDO1 MEPCE CNTNAP2
HRNR MTDH PLXNB1 RPAP3 HJURP PLEC SIRPG GALNT5 CD48 ETF1 ABCF1 NDUFS3 STAM2 BPIFB6 TNRC18 DNAJA1 RBM5 COASY ARHGAP9 LRWD1 PPIL4 HNRNPUL1 LARP1B PPFIBP1 SLC6A20
ZFPM1 USP36 WDCP TSSC4 ARMCX3 PRPSAP2 RSL1D1 SMARCC2 FAM91A1 UPF3B MLLT10 BOP1 UFD1 DIAPH1 HDAC7 BAG6 DDX10 CARMIL1 TACC1 CRTC1 NCSTN OIP5 CCNH MYSM1 CHD4
SQSTM1 MAP3K4 SACS DNM2 KDM5A NEDD9 PTMA SART1 ITGB1 TXNDC9 PDE7B MED13 FKBP10 RAD23A HDAC9 SNRPA1 ANKRD11 PRKAA1 HMGA1 HMG20A TXNRD1 CDC16 PDE12 SERINC1 CYBRD1
TTC14 ATP1A4 DNTTIP1 ZNF395 SLC2A1 SMC3 ZYX EMC1 POLDIP3 MAP7D3 RSF1 ANTXR2 ZBTB7A ATXN2 MTMR3 DDX54 LEO1 WDR70 ILF3 GSK3A BRD2 CD2AP RBM3 ICAM5 FEN1
RAB3IP EIF5B DERPC CLDN12 REEP1 MCM6 MTMR9 SMIM44 PTPRE PTPN7 NCKAP5 LEF1 TP53BP1 BTN3A3 SETD1B SLK RGS14 VAMP4 SLC35F2 EHMT2 MAF1 UBA1 ERC1 SNTB1 TBC1D9B
ESYT2 TFDP2 CHAMP1 ANKRD17 ARVCF PABIR1 FRAS1 GIT1 BCCIP RPTOR RALGAPA1 ZNF184 MYBL2 NOA1 MUS81 SH3BGRL3 DDX42 DCP1B ZC3H7B ULK1 ARFGAP1 PRKACB LAMTOR1 RPS6KB2 TMEM131L
TAPT1 MAP7D1 XKR8 DYNC1I2 SUDS3 SLC9A1 AEBP2 HEXIM1 FADD CALM3 TOPORS MAP3K11 KIF1C SORBS3 PPA2 WDR3 SHTN1 CEP43 YBX1 PALLD LRCH4 TMED10 LMNB1 CHD7 TCF12
TLK1 ZNRF1 FOXJ3 PRMT3 AGAP2 ARHGAP11A SV2A UBAP2L SRRM2 NAP1L4 OGFR TOR1AIP1 PUM1 PDCD11 GMEB2 SAFB LPXN NOTCH2 MIGA2 DNAJC5 CNKSR2 DAGLB DCLRE1C ZNF292 PFKFB2
SYDE2 SRFBP1 ATF7IP TTC7A C2CD2L CHD9 CLIP1 SCAF1 SEPTIN1 DCAF5 SCAF4 SLC39A3 SPATA2 NUP88 CACNA2D2 PSMA3 MAP3K12 NOP56 MKNK2 ESF1 JUN PUSL1 EPB41 RPRD1B SLC4A2
TFDP1 HASPIN SLC4A7 TNRC6C NELFB TLK2 TMF1 BRAT1 NELFA MYADM INSR TBCB PXK MIER3 TET2 PACSIN3 VCPIP1 NCBP1 SAMD4B NUMB ACAP2 ANKS6 ING5 ZMYND8 NUP188
PCNT PECAM1 TDP1 RAMAC RAD18 SPINDOC GAPVD1 RRP12 EBAG9 PALB2 MPHOSPH8 ACBD5 SLC12A4 DNAJC8 UBR2 SSR1 MYO5A FOXC1 RNF113A EXOC1 SUPT7L UXS1 UBE2O EIF4EBP2 BABAM1
GYPC KIDINS220 H3C13 CLTC PPP4R3A LRIF1 TNFAIP3 CSPP1 UBR1 COG3 NCK1 PRKAB1 RABGEF1 SNX16 PDZD8 WDR24 STXBP5 PHIP MPP2 PI4KA TSHZ3 ARHGAP30 UTP14A ENC1 ELOF1
STK24 GNL3 STX6 PACS1 MRTFA SYNE2 GPS1 WRNIP1 PRDX4 FLOT1 EP400 LRFN1 INO80 ZBTB3 SNAPIN LMNB2 EXOSC2 XPC MED12 ITGB2 PYDC1 TMCC1 EPB41L2 TNRC6B TRIP11
RBBP8 HNRNPA3 TLE4 ZCRB1 MED4 PHC3 CDK13 FGF16 PCIF1 PTPN18 NFIL3 RIMS2 WDR13 RCOR1 CIC PEBP1 RNASEH2A OGA MPRIP CTCF GATA3 QRICH1 CNOT4 MAP4 GTF3C3
NSFL1C ADI1 PSD4 CPEB1 CEP89 TBC1D10A MTRES1 PSIP1 PROM2 SLC24A1 STARD3NL TERF2 RCSD1 STPG1 ATG7 ARSK NUCB2 SSB HNRNPM RAD21 RNF168 PURA LRBA MCRS1 PPIA
RBM7 WDR77 RAB11FIP1 RABL6 TAF6 CR2 ATP8A1 THOC5 CRTC2 COG6 SENP5 GAB2 JADE3 GPATCH2L STK38 PDAP1 RPL26L1 DNAJC2 ZNF451 SLC44A2 CEP250 SGTA KMT5C OCIAD1 ITPR3
PRDM10 EMSY RAET1G BUB1 GSDMD SNRNP200 CPSF2 PPP1R12C ZZEF1 ABCC1 UTP18 SNAPC4 NOL9 MLH1 PPID MCM4 YWHAZ CPSF1 LRRFIP1 DPEP3 U2SURP ELOA RFFL SRPK1 IQCE
NADK PLCL2 TBC1D25 CENPU WRN BNIP2 KDM4B OSBPL11 HP1BP3 GTF3C1 SPC24 IL2RG VPS13D TLE3 LTV1 DYNC1H1 EME1 BRAF CDCA8 CLPX DSN1 SRSF6 PKN2 HACD3 YAF2
NDC1 UBR4 ATL2 PGRMC2 PURB CALM2 PHKA1 SLC7A6OS NDUFB2 ECT2 SENP3 ZC3H11A AKAP11 RRM2 MARF1 CARMIL2 ACIN1 RACGAP1 FLVCR1 PI4KB STIL SSRP1 RELB SLC22A5 RPS6KA3
EAPP ARID3B RPL37 CWF19L2 FAM53C NAA15 BIRC2 CDV3 SKAP1 FAF1 FOXK2 LPIN1 CDC50A RBMX FRY STUB1 USP34 TYMS LARP4B SUPT20H BLVRA CCDC6 TRIP12 HNRNPC BAHD1
CCDC86 CHERP TAF9B ARHGAP25 UBASH3A ZC3H14 KAT7 MYO9B RPL22L1 PAICS BET1L WNK1 PIP4P2 SLC39A6 CEP41 ZRANB3 MTMR2 PHF8 STK4 LCK SYNJ2 NT5C GPATCH2 ASMTL HERC1
PABIR2 PDCD5 IFNAR1 ABHD17A ZNF638 PRPF38B NUMA1 NUP214 EHBP1L1 TACC3 LPP TAF15 FUNDC2 RNASEH1 RBM17 CD1D DEF6 DMTN TTLL4 PIK3R2 BRWD1 GTF3C2 TP53BP2 ATAD5 PTPRK
NOC3L ARID3A EIF3J IRF2BP1 PARP1 RBBP6 SMG9 STK10 JUND SIX6 NHERF1 SMARCC1 MSL3 RMDN3 PJA2 CASKIN2 MORC3 CD1B CORO1A KLC3 POGZ SPATS2 EPN1 OXR1 DENND4C
RBL2 CDK11B ANAPC4 ARHGEF1 NR3C1 PPP1R2 AFF2 BAZ1A HDAC1 ASXL1 HDAC4 TENM4 GTF2B SPAST ARFGAP3 POLM NUP35 FTSJ3 MDN1 PHF12 SCAMP3 DOK2 P2RY8 EFR3B BAZ1B
SF3A1 EHD1 MAST2 ESYT1 LIN9 ICAM1 CD3E TNRC6A NDRG3 SETBP1 MIDEAS NFATC2 VAMP5 RUNX1 SLC4A1AP TMX2 NCBP2 THY1 ACD RANGAP1 DBF4 SMARCA2 UIMC1 PSMA5 PPP4R2
SLC7A1 GOPC TCF7L1 BRD1 AMPD3 ARID4A ITGA2 DENND1A CUX1 TFEB NR2C2 RPS19BP1 NEK9 KIF21B MAP4K1 SF1 ZFC3H1 PI4K2B IPO8 ATRX EIF2S1 G3BP1 PUM2 RCC2 STX10
IQSEC1 R3HDM2 CCNYL1 MAP1S USP24 CRYBG1 TOP2A FBXO42 GPBP1L1 SLC2A4 TRMT2A DCAF10 CD96 ARFIP1 RBM8A JPT2 ATP11B XRCC4 MRE11 RB1CC1 RAD54L2 METTL3 NEMF GGT1 ARHGAP17
GMPS ITGA4 FKBP15 THRAP3 PMPCB PRCC PLCG1 ZDHHC5 RNF103-CHMP3 DMXL1 BRPF3 NUP62 TASOR2 RADIL CLPP GAK CREB1 BCL2L2 PDE11A SHC1 SRP72 HMGXB4 NCOR2 MECP2 SLBP
BBX WIZ MIER1 CD1C MFF CDC37L1 SUN2 HTATSF1 MOCS2 PRPF3 CEP55 ANKRD13D FBXO4 PSME3 MACO1 NCOA3 BPTF NONO MCM10 INPP5F CD3D CCDC43 PGM1 SMARCA5 U2AF2
MZT2B LSM12 WDR62 AFTPH FAM169A SLC6A6 NDUFAB1 MTA2 KPNA4 PAXBP1 PDS5B RPL18A ARHGAP45 TAF9 BYSL HYOU1 NACA LSP1 DDX59 ERCC6L CCDC82 PANK1 CABLES2 ISL2 GZMH
SIRT2 PFKFB3 SDE2 SLC5A10 ANAPC2 TSC22D4 TUSC2 CDC42EP4 FOXN3 LIMD1 IVNS1ABP DENR MPHOSPH10 SMTN SNX17 TP53RK FERMT2 NF1 NUP210 GGA1 BIN2 ZRANB2 IWS1 NCAPH ZEB1
HDAC3 EVI2B CERT1 PRKAB2 DNMT1 ITPRID2 TOX4 ZBTB21 JAM3 CSTF3 GDNF PRKDC XPO4 TGM3 CLMN TEX2 BCL11A OSTM1 EIF4ENIF1 MAP3K20 TSR3 ELP3 SFSWAP HBS1L SNTB2
TRAM1 SMAP2 PHACTR4 MGA TAF1 BRF1 FMNL1 ZNF106 PSMD1 NIPAL3 WDTC1 ENO1 GRIPAP1 VIM RCOR3 APBB2 AFF4 RALGAPB CSTF2T RFTN1 PHC1 LOC112694756 CNOT2 DPEP2 BAD
SIK2
